MP_ABNORMAL_EXTERNAL_CAROTID_ARTERY_MORPHOLOGY
Mus musculus, MSigDB 2026.2.Mm, Mammalian Phenotype Ontology

any structural anomaly of the terminal branch of the left or right common carotid artery which supplies oxygenated blood to the throat, neck glands, tongue, face, mouth, ear, scalp and dura mater of the meninges

Exact source: MP:0012731

Members (5):
Brd2, Gas2l2, Hoxa1, Nsun2, Tulp4
